interleukin-2-mediated signaling pathway
Macaca mulatta, Gene Ontology annotations

The series of molecular signals initiated by interleukin-2 binding to its receptor on the surface of a cell, and ending with the regulation of a downstream cellular process, e.g. transcription.

Identifier: GO:0038110
Synonyms: IL-2-mediated signaling pathway; interleukin-2-mediated signalling pathway
Parent terms: is a cytokine-mediated signaling pathway; part of cellular response to interleukin-2
Aspect: biological process
Evidence codes: IBA biological aspect of ancestor; IEA electronic annotation

Genes annotated directly (3):
- IL2RA (interleukin 2 receptor subunit alpha): involved in, IEA; IBA
- LOC114669853: involved in, IBA
- JAK3 (Janus kinase 3): involved in, IBA

Genes annotated directly: involved in, IBA; IEA (6):
IL2, IL2RB, IL2RG, JAK1, STAT3, STAT5A
